Gene group: Atrophins
Species: Homo sapiens
Database: HGNC gene groups
Description: References: PMID:17150957.
Identifier: HGNC group 2003

Members (2):
- RERE (arginine-glutamic acid dipeptide repeats)
- ATN1 (atrophin 1)
